Organism: Mus musculus
Source: miEAA, TransmiR Transcription factors precursor

microRNAs (67):
mmu-mir-101b, mmu-mir-101c, mmu-mir-103-1, mmu-mir-12180, mmu-mir-12185, mmu-mir-12197, mmu-mir-128-1, mmu-mir-1291, mmu-mir-1306, mmu-mir-148b, mmu-mir-1843a, mmu-mir-1938, mmu-mir-1945, mmu-mir-1955, mmu-mir-1958, mmu-mir-1964, mmu-mir-22, mmu-mir-301a, mmu-mir-3057, mmu-mir-3069, mmu-mir-3084-1, mmu-mir-3101, mmu-mir-32, mmu-mir-339, mmu-mir-3572,
mmu-mir-3618, mmu-mir-378d, mmu-mir-5104b, mmu-mir-5113, mmu-mir-5125, mmu-mir-5621, mmu-mir-6236, mmu-mir-6387, mmu-mir-677, mmu-mir-686, mmu-mir-6900, mmu-mir-6905, mmu-mir-6910, mmu-mir-6912, mmu-mir-6913, mmu-mir-6952, mmu-mir-6954, mmu-mir-6966, mmu-mir-6970, mmu-mir-6971, mmu-mir-6979, mmu-mir-698, mmu-mir-6984, mmu-mir-7001, mmu-mir-7008,
mmu-mir-7045, mmu-mir-7046, mmu-mir-7049, mmu-mir-7052, mmu-mir-7054, mmu-mir-706, mmu-mir-7061, mmu-mir-7065, mmu-mir-7067, mmu-mir-7073, mmu-mir-709, mmu-mir-7237, mmu-mir-7578, mmu-mir-7648, mmu-mir-7661, mmu-mir-7682, mmu-mir-8119

microRNA set: Notch1
